# NONMMUG020623

Organism: Mus musculus
Source: miEAA, NPInter precursor

microRNAs (2):
mmu-mir-145a mmu-mir-29a
